# Abnormality of abdomen morphology

Organism: Homo sapiens
Source: Enrichr library DisGeNET
Set type: genes associated with a disease
Resource: https://www.disgenet.org

Genes (19):
ABCA12 DOK7 FLCN GP1BA GP1BB GP9 GSN IFNGR1 MCOLN1 MLH1 MSH2 MSH6 MUSK PMS2 POR RAPSN RPSA SLC34A3 TTC7A
